Organism: Schizosaccharomyces pombe
Source: PomBase single-locus phenotype annotations

Genes whose perturbation gives this phenotype (1):
- loz1 (zf-C2H2 type transcription factor): loz1delta (deletion, Other) PMID:28667014

Phenotype: increased cellular 2,3-butanediol level
A cell phenotype observed in the vegetative growth phase of the life cycle in which the amount of 2,3-butanediol measured in a cell is higher than normal.
Identifier: FYPO:0006136
Synonyms: increased cellular 2,3-butanediol level during vegetative growth; increased cellular butane-2,3-diol level
Parent terms: is a increased level of substance in cell during vegetative growth
